Organism: Drosophila melanogaster
Source: FlyEnrichr library GO Biological Process GeneRIF Predicted zscore
Set type: genes predicted for the term from their co-expression with genes already linked to it

Genes (26):
Inx2, arm, Chro, Cap-D2, robo2, Wnt5, Lam, wg, gbb, Atac2, ed, XNP, Dlish, fj, BubR1, Inx3, ihog, Lac, pzg, Src42A, wls, Cbp80, HDAC1, ptc, Tollo,
shg

Gene list: negative regulation of protein serine/threonine kinase activity (GO:0071901)
